Organism: Mus musculus
Source: Mouse Genome Informatics, Mammalian Phenotype annotations of single-gene genotypes

Genes whose perturbation gives this phenotype (5):
- Igfbp3 (insulin-like growth factor binding protein 3): Igfbp3<tm1Lex>/Igfbp3<tm1Lex> PMID:20926583
- Syisl (Synpo2 intron sense-overlapping lncRNA): Syisl<em1Bzuo>/Syisl<em1Bzuo> PMID:30279181
- Mmp9 (matrix metallopeptidase 9): Mmp9<tm1Tvu>/Mmp9<tm1Tvu> PMID:19074147
- Tmem182 (transmembrane protein 182): Tmem182<em1Cya>/Tmem182<em1Cya> PMID:34427057
- Sgcb (sarcoglycan, beta (dystrophin-associated glycoprotein)): Sgcb<tm1Oza>/Sgcb<tm1Oza> PMID:10441321

Phenotype: increased tibialis anterior weight
increase in the weight of the muscle of the shin that is responsible for dorsiflexion and inversion of the foot
Identifier: MP:0009427
Synonyms: increased TA weight
Parent terms: is a abnormal tibialis anterior weight
